Organism: Mus musculus
Source: miEAA, miRTarBase mature

microRNAs (1):
mmu-miR-297a-5p

microRNA set: Dhx9
